cytoplasmic vesicle (GO:0031410)
Mus musculus, miEAA, GO Annotations indirect mature

microRNAs (300):
mmu-miR-466d-3p, mmu-miR-105, mmu-miR-136-5p, mmu-miR-331-3p, mmu-miR-5113, mmu-miR-1971, mmu-miR-669j, mmu-miR-3473c, mmu-miR-680, mmu-miR-466m-3p, mmu-miR-369-3p, mmu-miR-381-3p, mmu-miR-29c-3p, mmu-miR-574-3p, mmu-miR-698-3p, mmu-miR-489-3p, mmu-miR-466i-5p, mmu-miR-3093-5p, mmu-miR-5121, mmu-miR-301b-3p, mmu-miR-320-3p, mmu-miR-1943-5p, mmu-miR-5127, mmu-miR-10b-5p, mmu-miR-875-3p,
mmu-miR-466n-3p, mmu-miR-466o-3p, mmu-miR-1b-5p, mmu-miR-1894-5p, mmu-miR-669m-5p, mmu-miR-532-3p, mmu-miR-5135, mmu-miR-29b-3p, mmu-miR-3088-3p, mmu-miR-190a-5p, mmu-miR-302b-3p, mmu-miR-124-3p, mmu-miR-338-3p, mmu-miR-144-3p, mmu-miR-466d-5p, mmu-miR-3089-3p, mmu-miR-466g, mmu-miR-344e-3p, mmu-miR-207, mmu-miR-677-5p, mmu-miR-669i, mmu-miR-146b-5p, mmu-miR-106a-5p, mmu-miR-125b-5p, mmu-miR-1193-5p,
mmu-miR-410-3p, mmu-miR-34c-5p, mmu-miR-19a-3p, mmu-miR-129-2-3p, mmu-miR-467g, mmu-miR-449b, mmu-miR-7b-5p, mmu-miR-181a-5p, mmu-miR-15b-5p, mmu-miR-297c-5p, mmu-miR-872-5p, mmu-miR-452-5p, mmu-miR-10a-5p, mmu-miR-541-5p, mmu-miR-297b-3p, mmu-miR-322-5p, mmu-miR-337-5p, mmu-miR-1195, mmu-miR-201-5p, mmu-miR-546, mmu-miR-1906, mmu-miR-684, mmu-miR-328-3p, mmu-miR-344f-3p, mmu-miR-302d-3p,
mmu-miR-380-3p, mmu-miR-5129-5p, mmu-miR-764-5p, mmu-miR-466a-3p, mmu-miR-3089-5p, mmu-miR-466k, mmu-miR-770-5p, mmu-miR-425-5p, mmu-miR-16-5p, mmu-miR-5114, mmu-miR-511-3p, mmu-miR-697, mmu-miR-135a-5p, mmu-miR-30a-5p, mmu-miR-21a-5p, mmu-miR-190b-5p, mmu-miR-363-5p, mmu-miR-15a-5p, mmu-miR-3962, mmu-miR-186-5p, mmu-miR-466n-5p, mmu-miR-132-3p, mmu-miR-199a-5p, mmu-miR-3087-3p, mmu-miR-568,
mmu-miR-883a-5p, mmu-miR-339-5p, mmu-miR-761, mmu-miR-759, mmu-miR-34b-5p, mmu-miR-3064-5p, mmu-miR-3097-3p, mmu-miR-344d-3p, mmu-miR-204-5p, mmu-miR-34a-3p, mmu-miR-211-5p, mmu-miR-466e-5p, mmu-miR-30d-5p, mmu-miR-1896, mmu-miR-686, mmu-miR-804, mmu-miR-1839-5p, mmu-miR-466b-3p, mmu-miR-323-3p, mmu-miR-876-5p, mmu-miR-3083-5p, mmu-miR-1967, mmu-miR-5119, mmu-miR-1a-3p, mmu-miR-1251-5p,
mmu-miR-297a-5p, mmu-miR-669f-3p, mmu-miR-3110-5p, mmu-miR-126a-3p, mmu-miR-3470a, mmu-miR-669m-3p, mmu-miR-874-3p, mmu-miR-340-5p, mmu-miR-1946a, mmu-miR-5125, mmu-miR-339-3p, mmu-miR-29a-3p, mmu-miR-380-5p, mmu-miR-871-5p, mmu-miR-692, mmu-miR-295-3p, mmu-miR-574-5p, mmu-miR-214-3p, mmu-miR-409-3p, mmu-miR-704, mmu-miR-3970, mmu-miR-1897-3p, mmu-miR-134-5p, mmu-miR-654-3p, mmu-miR-1907,
mmu-miR-329-3p, mmu-miR-5118, mmu-miR-1843a-3p, mmu-miR-150-5p, mmu-miR-504-5p, mmu-miR-466i-3p, mmu-miR-1187, mmu-miR-30e-5p, mmu-miR-1903, mmu-miR-34a-5p, mmu-miR-539-5p, mmu-miR-96-3p, mmu-miR-107-3p, mmu-miR-582-5p, mmu-miR-1946b, mmu-miR-335-3p, mmu-miR-210-3p, mmu-miR-3473d, mmu-miR-96-5p, mmu-miR-3085-3p, mmu-miR-1958, mmu-miR-9-5p, mmu-miR-183-5p, mmu-miR-342-3p, mmu-miR-1933-3p,
mmu-miR-203-3p, mmu-miR-466f-3p, mmu-miR-3073a-3p, mmu-miR-3471, mmu-miR-3967, mmu-miR-361-5p, mmu-miR-449c-5p, mmu-miR-674-5p, mmu-miR-883b-5p, mmu-miR-149-5p, mmu-miR-743a-3p, mmu-miR-3074-2-3p, mmu-miR-324-3p, mmu-miR-202-5p, mmu-miR-362-5p, mmu-miR-5107-5p, mmu-miR-509-5p, mmu-miR-208a-5p, mmu-miR-433-3p, mmu-miR-488-3p, mmu-miR-665-3p, mmu-miR-466p-5p, mmu-miR-103-3p, mmu-miR-1981-5p, mmu-miR-5133,
mmu-miR-181b-5p, mmu-miR-154-5p, mmu-miR-344-3p, mmu-miR-200b-3p, mmu-miR-495-3p, mmu-miR-122-5p, mmu-miR-466q, mmu-miR-706, mmu-miR-450b-5p, mmu-let-7d-5p, mmu-miR-880-3p, mmu-miR-344c-3p, mmu-miR-3069-5p, mmu-miR-195a-5p, mmu-miR-292a-5p, mmu-miR-466a-5p, mmu-miR-129-1-3p, mmu-miR-155-5p, mmu-miR-343, mmu-miR-31-5p, mmu-miR-466m-5p, mmu-miR-1912-3p, mmu-miR-1197-3p, mmu-miR-184-3p, mmu-miR-466e-3p,
mmu-miR-5110, mmu-miR-717, mmu-miR-1192, mmu-miR-1199-5p, mmu-miR-223-3p, mmu-miR-212-3p, mmu-miR-672-3p, mmu-miR-139-5p, mmu-miR-449a-5p, mmu-miR-146a-3p, mmu-miR-466c-3p, mmu-miR-125a-5p, mmu-miR-151-5p, mmu-miR-1931, mmu-miR-703, mmu-miR-1929-5p, mmu-miR-669b-3p, mmu-miR-5098, mmu-miR-146a-5p, mmu-miR-758-3p, mmu-miR-877-5p, mmu-miR-206-3p, mmu-miR-3082-3p, mmu-miR-3470b, mmu-miR-6955-3p,
mmu-miR-302a-3p, mmu-miR-675-3p, mmu-miR-379-5p, mmu-miR-466p-3p, mmu-miR-669b-5p, mmu-miR-351-5p, mmu-miR-497a-5p, mmu-miR-3082-5p, mmu-miR-1960, mmu-miR-1198-5p, mmu-miR-294-3p, mmu-miR-20a-5p, mmu-miR-491-5p, mmu-miR-298-5p, mmu-miR-19b-3p, mmu-miR-709, mmu-miR-26a-5p, mmu-miR-142a-5p, mmu-miR-3475-3p, mmu-miR-24-3p, mmu-miR-377-3p, mmu-miR-466j, mmu-miR-129-5p, mmu-miR-205-5p, mmu-miR-182-5p,
mmu-miR-6920-5p, mmu-let-7b-5p, mmu-miR-362-3p, mmu-miR-291a-3p, mmu-miR-290a-5p, mmu-miR-712-5p, mmu-miR-743b-3p, mmu-miR-3074-1-3p, mmu-miR-466l-3p, mmu-miR-374c-5p, mmu-miR-1983, mmu-miR-17-5p, mmu-miR-669c-3p, mmu-miR-1936, mmu-miR-3071-5p, mmu-miR-1962, mmu-miR-467f, mmu-miR-374b-5p, mmu-miR-297b-5p, mmu-miR-466l-5p, mmu-miR-466h-5p, mmu-miR-485-5p, mmu-miR-5101, mmu-miR-384-3p, mmu-miR-124-5p
